Pathway: lipoate biosynthesis and incorporation (glycine cleavage system)
Species: Saccharomyces cerevisiae
Database: YeastCyc, ConsensusPathDB

Genes (2):
LIP5, LIP2
